Organism: Sus scrofa
Source: Gene Ontology annotations
Aspect: biological process
Evidence codes: IEA electronic annotation

Genes annotated directly (1):
- YBX1 (Y-box binding protein 1): involved in, IEA

Further genes annotated to more specific terms (4):
- SSB (small RNA binding exonuclease protection factor La)
- TOMM20 (translocase of outer mitochondrial membrane 20)
- TOMM20L (translocase of outer mitochondrial membrane 20 like)
- XPOT

GO term: tRNA transport
The directed movement of tRNA, transfer ribonucleic acid, into, out of or within a cell, or between cells, by means of some agent such as a transporter or pore.
Identifier: GO:0051031
Parent terms: is a RNA transport
Child terms with annotated genes: tRNA export from nucleus (2); tRNA import into mitochondrion (2)
